Organism: Homo sapiens
Source: GenCC gene-disease validity submissions

Genes (1):
- ADCY5 (adenylate cyclase 5): strong (autosomal recessive, Labcorp Genetics (formerly Invitae)) PMID:28971144 PMID:30975617

Disease: neurodevelopmental disorder with hyperkinetic movements and dyskinesia
Identifier: MONDO:0859211
